microRNA set: GO0016050 vesicle organization
Species: Homo sapiens
Database: miEAA, miRWalk GO mature

microRNAs (27):
hsa-let-7b-5p, hsa-miR-103a-3p, hsa-miR-106b-5p, hsa-miR-1229-3p, hsa-miR-124-3p, hsa-miR-125b-5p, hsa-miR-151a-3p, hsa-miR-17-5p, hsa-miR-192-5p, hsa-miR-193b-3p, hsa-miR-199a-3p, hsa-miR-199a-5p, hsa-miR-21-5p, hsa-miR-215-5p, hsa-miR-222-3p, hsa-miR-26b-5p, hsa-miR-331-3p, hsa-miR-335-5p, hsa-miR-34a-5p, hsa-miR-34b-5p, hsa-miR-34c-5p, hsa-miR-505-3p, hsa-miR-615-3p, hsa-miR-7-5p, hsa-miR-92a-3p,
hsa-miR-93-3p, hsa-miR-93-5p
